GO term: axon development
Species: Sus scrofa
Database: Gene Ontology annotations
Description: The progression of an axon over time. Covers axonogenesis (de novo generation of an axon) and axon regeneration (regrowth), as well as processes pertaining to the progression of the axon over time (fasciculation and defasciculation).
Identifier: GO:0061564
Parent terms: is a neuron projection development
Child terms with annotated genes: axonogenesis (185); axonal fasciculation (7); axon regeneration (3)
Aspect: biological process
Evidence codes: IBA biological aspect of ancestor; IEA electronic annotation

Genes annotated directly (3):
- ZPR1 (ZPR1 zinc finger): involved in, IEA
- CAMSAP2 (calmodulin regulated spectrin associated protein family member 2): involved in, IEA
- L1CAM (L1 cell adhesion molecule): involved in, IEA

Genes annotated directly: involved in, IBA (18):
GPM6B, OLIG2, ATOH1, NEUROD6, BHLHE22, NEUROD1, NEUROG2, NEUROG1, BHLHA15, ATOH7, NEUROD2, NEUROD4, NEUROG3, BHLHE23, A0A8W4FNH7, NEFH, OLIG3, OLIG1

Further genes annotated to more specific terms (188):
APLP1 LGI1 DCLK1 CHN1 MAP1S FOXB1 PTK7 DAG1 NCAM1 CHL1 DCC SPG11 HMCN2 NELL2 SEMA4C VEGFA MYCBP2 NFASC FZD3 KIFBP BRSK1 TENM4 NEO1 NTNG1 CNTN6
SSNA1 ACTB LAMB3 NTNG2 APP SLIT2 BRSK2 EFNA4 WNT5A SLITRK3 SPAST SZT2 NREP DOCK7 PLXNA4 MAP1A EPHB6 FLRT3 EPHA7 MEGF9 RIC1 SLITRK5 CSF1R LAMC2 LAMA1
RYK KIF5C SLITRK2 NPTX1 ARK2C VASP DSCAM ECE1 SPTBN4 LAMB1 SLITRK4 EFNA2 NRCAM OTX2 B4GALT6 EFNA3 ROBO1 SEMA3E CNTN5 SEMA3A AFG3L2 CYFIP2 NFIB B4GALT5 UNC5D
EFNB2 SLIT1 ISL1 MYOT SEMA4D EFNA5 LHX1 RAB3A NRP1 LAMB4 CRTAC1 MAP1B SLITRK6 CDC25C EPHB1 PAFAH1B1 NTN5 ZDHHC17 LAMB2 SCN11A NTN4 EDN1 EPHB3 NTRK1 NEXN
CYFIP1 A0A286ZKY5 APOD ARHGEF25 SEMA3B ADAM17 VANGL2 UNC5C PTPRM GDNF SEMA5A UNC5B EPHA8 CCK C9orf72 EPHA10 TAOK2 SEMA3D PPP1R8 LAMA2 SEMA4A LAMC3 USP9X SEMA7A PLPPR4
EPHB2 DRAXIN ROBO2 PTPRV SEMA4B DSCAML1 SEMA6A ACTBL2 RAC3 PRICKLE1 STK11 NTN1 NRP2 PTPRO C5H12orf57 NPR2 ULK1 CXCL12 CNTNAP1 ARHGAP35 ACTL8 CNTN4 SEMA5B SEMA3F CDK5R1
TENM1 CDK5R2 EDNRA TRIO EPHA4 ISL2 APLP2 EVL EPHA5 SEMA3G LAMA5 SMO USP33 SLIT3 CELSR3 SEMA6B SEMA3C NTN3 SEMA4G EFNA1 LAMC1 SLITRK1 TENM3 CSPG5 TRIM46
RTN4 PAPLN BOC TUBB3 TENM2 ROBO3 EDN2 EPHA6 ACTE1 PLXNA3 ULK2 CNTN1 EFNB1
